GO term: radial spoke head
Species: Macaca mulatta
Database: Gene Ontology annotations
Description: Protein complex forming portion of the radial spoke that is orthogonal to the elongated stalk and which projects towards the central pair of microtubules within the ciliary or flagellum axoneme.
Identifier: GO:0001535
Synonyms: radial spokehead
Parent terms: is a protein-containing complex; part of radial spoke
Child terms with annotated genes: radial spoke head 1 (2); radial spoke head 3 (2)
Aspect: cellular component
Evidence codes: IEA electronic annotation

Genes annotated directly (3):
- RSPH6A (radial spoke head 6 homolog A): part of, IEA
- RSPH1 (radial spoke head component 1): part of, IEA
- RSPH9 (radial spoke head component 9): part of, IEA
